inactivation of X chromosome by genomic imprinting (GO:0060819)
Homo sapiens, miEAA, GO Annotations indirect mature

microRNAs (127):
- hsa-let-7a-2-3p
- hsa-let-7a-5p
- hsa-let-7b-5p
- hsa-let-7c-3p
- hsa-let-7c-5p
- hsa-let-7d-5p
- hsa-let-7e-5p
- hsa-let-7f-5p
- hsa-let-7g-3p
- hsa-let-7g-5p
- hsa-let-7i-5p
- hsa-miR-1304-5p
- hsa-miR-154-5p
- hsa-miR-17-5p
- hsa-miR-1908-5p
- hsa-miR-192-5p
- hsa-miR-196a-5p
- hsa-miR-202-3p
- hsa-miR-204-3p
- hsa-miR-214-3p
- hsa-miR-215-5p
- hsa-miR-223-5p
- hsa-miR-2276-3p
- hsa-miR-30a-5p
- hsa-miR-30b-5p
- hsa-miR-30c-1-3p
- hsa-miR-30c-2-3p
- hsa-miR-30c-5p
- hsa-miR-30d-5p
- hsa-miR-30e-5p
- hsa-miR-3151-5p
- hsa-miR-3175
- hsa-miR-3180
- hsa-miR-3180-3p
- hsa-miR-3192-5p
- hsa-miR-3196
- hsa-miR-326
- hsa-miR-330-5p
- hsa-miR-335-3p
- hsa-miR-3529-5p
- hsa-miR-3611
- hsa-miR-3613-5p
- hsa-miR-3616-5p
- hsa-miR-3619-5p
- hsa-miR-373-3p
- hsa-miR-375-3p
- hsa-miR-379-5p
- hsa-miR-3927-3p
- hsa-miR-3929
- hsa-miR-3977
- hsa-miR-4291
- hsa-miR-4314
- hsa-miR-4458
- hsa-miR-4478
- hsa-miR-4500
- hsa-miR-4524b-3p
- hsa-miR-4646-5p
- hsa-miR-4651
- hsa-miR-4659a-5p
- hsa-miR-4659b-5p
- hsa-miR-4708-3p
- hsa-miR-4723-5p
- hsa-miR-4776-3p
- hsa-miR-4793-5p
- hsa-miR-4795-5p
- hsa-miR-485-3p
- hsa-miR-493-5p
- hsa-miR-511-3p
- hsa-miR-5196-3p
- hsa-miR-539-3p
- hsa-miR-548a-5p
- hsa-miR-548ab
- hsa-miR-548ad-5p
- hsa-miR-548ae-5p
- hsa-miR-548ak
- hsa-miR-548am-5p
- hsa-miR-548ap-5p
- hsa-miR-548aq-5p
- hsa-miR-548ar-5p
- hsa-miR-548as-5p
- hsa-miR-548at-5p
- hsa-miR-548au-5p
- hsa-miR-548av-5p
- hsa-miR-548ay-5p
- hsa-miR-548b-5p
- hsa-miR-548bb-5p
- hsa-miR-548c-5p
- hsa-miR-548d-5p
- hsa-miR-548h-5p
- hsa-miR-548i
- hsa-miR-548j-5p
- hsa-miR-548k
- hsa-miR-548l
- hsa-miR-548o-5p
- hsa-miR-548w
- hsa-miR-548y
- hsa-miR-559
- hsa-miR-5590-5p
- hsa-miR-5698
- hsa-miR-573
- hsa-miR-608
- hsa-miR-619-5p
- hsa-miR-6506-5p
- hsa-miR-663a
- hsa-miR-664a-3p
- hsa-miR-6731-5p
- hsa-miR-6741-3p
- hsa-miR-6756-5p
- hsa-miR-6766-5p
- hsa-miR-6787-5p
- hsa-miR-6788-5p
- hsa-miR-6816-5p
- hsa-miR-6831-5p
- hsa-miR-6870-5p
- hsa-miR-6878-5p
- hsa-miR-7111-5p
- hsa-miR-760
- hsa-miR-761
- hsa-miR-7851-3p
- hsa-miR-8054
- hsa-miR-8055
- hsa-miR-8085
- hsa-miR-873-3p
- hsa-miR-922
- hsa-miR-92a-2-5p
- hsa-miR-92a-3p
- hsa-miR-98-5p
